Organism: Canis lupus familiaris
Source: Gene Ontology annotations
Aspect: biological process
Evidence codes: IBA biological aspect of ancestor; IEA electronic annotation

Genes annotated directly (1):
- KASH5 (KASH domain containing 5): involved in, IEA; IBA

Further genes annotated to more specific terms (6):
- FBXO47 (F-box protein 47)
- NUP160 (nucleoporin 160)
- NUP98 (nucleoporin 98 and 96 precursor)
- SUN1 (Sad1 and UNC84 domain containing 1)
- TERB1
- TERB2

GO term: telomere localization
Any process in which a telomere is transported to, and/or maintained in, a specific location.
Identifier: GO:0034397
Synonyms: telomere localisation
Parent terms: is a chromosome localization
Child terms with annotated genes: telomere tethering at nuclear periphery (6); meiotic telomere clustering (4)
